electron-transferring-flavoprotein dehydrogenase activity
Schizosaccharomyces pombe, Gene Ontology annotations

Catalysis of the reaction: a ubiquinone + reduced [electron-transfer flavoprotein] = a ubiquinol + H+ + oxidized [electron-transfer flavoprotein].

Identifier: GO:0004174
Parent terms: is a electron transfer activity; is a oxidoreductase activity, acting on the CH-NH group of donors, quinone or similar compound as acceptor
Aspect: molecular function
Evidence codes: IBA biological aspect of ancestor; IEA electronic annotation

Genes annotated directly (1):
- cir2 (electron transfer flavoprotein-ubiquinone oxidoreductase): enables, IEA; IBA
